Organism: Homo sapiens
Source: LncTarD

Negatively regulated targets (1):
- ZMYND8 (zinc finger MYND-type containing 8): Triple-negative breast cancer, interact with protein, cell proliferation(+);cell invasion(+);cancer progression(+); PMID 30854423

Regulator (lncRNA or gene): TROJAN
